Organism: Mus musculus
Source: Gene Ontology annotations
Aspect: molecular function
Evidence codes: IEA electronic annotation; IMP mutant phenotype

Genes annotated directly (2):
- Aldh3b1 (aldehyde dehydrogenase 3 family, member B1): enables, IEA
- Aldh3a1 (aldehyde dehydrogenase family 3, subfamily A1): enables, IMP PMID:11784860

GO term: benzaldehyde dehydrogenase (NADP+) activity
Catalysis of the reaction: benzaldehyde + NADP+ + H2O = benzoate + NADPH + H+.
Identifier: GO:0018477
Parent terms: is a aldehyde dehydrogenase (NADP+) activity
